Long-Tract Signs
Homo sapiens, Harmonizome dataset DisGeNET Gene-Phenotype Associations

Long-tract signs refer to symptoms that are attributable to the involvement of the long fiber tracts in the spinal cord, which connect the spinal cord to the brain and mediate spinal and motor functions. (Human Phenotype Ontology, HP_0002423)

Link: https://www.disgenet.org/browser/0/1/0/C1865903
Set type: phenotype
Association: gene-phenotype associations curated from genetic association studies
Measurement: genetic association by data aggregation from genome-wide association and other genetic association studies

Genes (9):
TNFRSF11A HFE A2M GTF2E2 MPO APOE APP NOS3 PLAU
